# recurrent urinary tract infections

Organism: Homo sapiens
Source: Harmonizome dataset HPO Gene-Disease Associations
Set type: phenotype
Association: gene-phenotype associations by mapping disease genes to disease phenotypes
Measurement: association by data aggregation

Genes (81):
- BCR (BCR activator of RhoGEF and GTPase)
- FANCC (FA complementation group C)
- RFXANK (regulatory factor X associated ankyrin containing protein)
- CLEC7A (C-type lectin domain containing 7A)
- FANCM (FA complementation group M)
- ERCC4 (ERCC excision repair 4, endonuclease catalytic subunit)
- RFC2 (replication factor C subunit 2)
- KCTD1 (potassium channel tetramerization domain containing 1)
- ATP7A (ATPase copper transporting alpha)
- COL5A2 (collagen type V alpha 2 chain)
- RAD51C (RAD51 paralog C)
- FANCB (FA complementation group B)
- SLX4 (SLX4 structure-specific endonuclease subunit)
- PIK3CA (phosphatidylinositol-4,5-bisphosphate 3-kinase catalytic subunit alpha)
- STAT1 (signal transducer and activator of transcription 1)
- LRIG2 (leucine rich repeats and immunoglobulin like domains 2)
- LRRFIP2 (LRR binding FLII interacting protein 2)
- FOXC2 (forkhead box C2)
- IL17RA (interleukin 17 receptor A)
- CISD2 (CDGSH iron sulfur domain 2)
- BRCA2 (BRCA2 DNA repair associated)
- MLH3 (mutL homolog 3)
- ELN (elastin)
- IL17F (interleukin 17F)
- HPSE2 (heparanase 2 (inactive))
- BAZ1B (bromodomain adjacent to zinc finger domain 1B)
- CIITA (class II major histocompatibility complex transactivator)
- COL5A1 (collagen type V alpha 1 chain)
- MAPK1 (mitogen-activated protein kinase 1)
- WFS1 (wolframin ER transmembrane glycoprotein)
- FANCI (FA complementation group I)
- FANCG (FA complementation group G)
- RFXAP (regulatory factor X associated protein)
- EPCAM (epithelial cell adhesion molecule)
- THOC6 (THO complex subunit 6)
- CRKL (CRK like proto-oncogene, adaptor protein)
- CLDN19 (claudin 19)
- BRIP1 (BRCA1 interacting DNA helicase 1)
- TRPS1 (transcriptional repressor GATA binding 1)
- GTF2IRD1 (GTF2I repeat domain containing 1)
- MLH1 (mutL homolog 1)
- MNX1 (motor neuron and pancreas homeobox 1)
- CLIP2 (CAP-Gly domain containing linker protein 2)
- CLDN16 (claudin 16)
- KRAS (KRas proto-oncogene, GTPase)
- APRT (adenine phosphoribosyltransferase)
- BTK (Bruton tyrosine kinase)
- BMPR1A (bone morphogenetic protein receptor type 1A)
- CHRM3 (cholinergic receptor muscarinic 3)
- SLC3A1 (solute carrier family 3 member 1)
- FANCE (FA complementation group E)
- PMS2 (PMS1 homolog 2, mismatch repair system component)
- ATRX (ATRX chromatin remodeler)
- FLVCR1 (FLVCR choline and heme transporter 1)
- LIMK1 (LIM domain kinase 1)
- FANCF (FA complementation group F)
- MSH6 (mutS homolog 6)
- NBN (nibrin)
- EFEMP2 (EGF-like fibulin extracellular matrix protein 2)
- PMS1 (PMS1 homolog 1, mismatch repair system component)
- HOXA13 (homeobox A13)
- FANCL (FA complementation group L)
- TP63 (tumor protein p63)
- GTF2I (general transcription factor IIi)
- FBLN5 (fibulin 5)
- PALB2 (partner and localizer of BRCA2)
- SLC7A9 (solute carrier family 7 member 9)
- TNXB (tenascin XB)
- COL1A1 (collagen type I alpha 1 chain)
- TRAF3IP2 (TRAF3 interacting protein 2)
- EXT1 (exostosin glycosyltransferase 1)
- CARD9 (caspase recruitment domain family member 9)
- TBL2 (transducin beta like 2)
- PNP (purine nucleoside phosphorylase)
- MSH2 (mutS homolog 2)
- RFX5 (regulatory factor X5)
- FANCA (FA complementation group A)
- SLC46A1 (solute carrier family 46 member 1)
- TGFBR2 (transforming growth factor beta receptor 2)
- FANCD2 (FA complementation group D2)
- CFI (complement factor I)

Link: http://compbio.charite.de/hpoweb/showterm?id=HP:0000010
